Intrinsic apoptosis suppressors, FerrDb: gene and evidence
Organism: Homo sapiens
Each line gives the evidence, then the gene.

GOBP: negative regulation of intrinsic apoptotic signaling pathway [FBXO7 inhibits Intrinsic-apoptosis; go] -> FBXO7
GOBP: negative regulation of intrinsic apoptotic signaling pathway [SYVN1 inhibits Intrinsic-apoptosis; go] -> SYVN1
GOBP: negative regulation of intrinsic apoptotic signaling pathway [HDAC1 inhibits Intrinsic-apoptosis; go] -> HDAC1
GOBP: negative regulation of intrinsic apoptotic signaling pathway [RRN3 inhibits Intrinsic-apoptosis; go] -> RRN3
GOBP: negative regulation of intrinsic apoptotic signaling pathway [TAF9B inhibits Intrinsic-apoptosis; go] -> TAF9B
GOBP: negative regulation of intrinsic apoptotic signaling pathway [MMP9 inhibits Intrinsic-apoptosis; go] -> MMP9
GOBP: negative regulation of intrinsic apoptotic signaling pathway [ELL3 inhibits Intrinsic-apoptosis; go] -> ELL3
GOBP: negative regulation of intrinsic apoptotic signaling pathway [BCL2L12 inhibits Intrinsic-apoptosis; go] -> BCL2L12
GOBP: negative regulation of intrinsic apoptotic signaling pathway [URS00005B3525_9606 inhibits Intrinsic-apoptosis; go] -> URS00005B3525_9606
GOBP: negative regulation of intrinsic apoptotic signaling pathway [URS0000028BB8_9606 inhibits Intrinsic-apoptosis; go] -> URS0000028BB8_9606
GOBP: negative regulation of intrinsic apoptotic signaling pathway [SOD2 inhibits Intrinsic-apoptosis; go] -> SOD2
GOBP: negative regulation of intrinsic apoptotic signaling pathway [MIF inhibits Intrinsic-apoptosis; go] -> MIF
GOBP: negative regulation of intrinsic apoptotic signaling pathway [BCL2L1 inhibits Intrinsic-apoptosis; go] -> BCL2L1
GOBP: negative regulation of intrinsic apoptotic signaling pathway [BID inhibits Intrinsic-apoptosis; go] -> BID
GOBP: negative regulation of intrinsic apoptotic signaling pathway [OPA1 inhibits Intrinsic-apoptosis; go] -> OPA1
GOBP: negative regulation of intrinsic apoptotic signaling pathway [ACKR3 inhibits Intrinsic-apoptosis; go] -> ACKR3
GOBP: negative regulation of intrinsic apoptotic signaling pathway [PTGS2 inhibits Intrinsic-apoptosis; go] -> PTGS2
GOBP: negative regulation of intrinsic apoptotic signaling pathway [MDM2 inhibits Intrinsic-apoptosis; go] -> MDM2
GOBP: negative regulation of intrinsic apoptotic signaling pathway [ATF4 inhibits Intrinsic-apoptosis; go] -> ATF4
GOBP: negative regulation of intrinsic apoptotic signaling pathway [CDKN2D inhibits Intrinsic-apoptosis; go] -> CDKN2D
GOBP: negative regulation of intrinsic apoptotic signaling pathway [LRRK2 inhibits Intrinsic-apoptosis; go] -> LRRK2
GOBP: negative regulation of intrinsic apoptotic signaling pathway [GRINA inhibits Intrinsic-apoptosis; go] -> GRINA
GOBP: negative regulation of intrinsic apoptotic signaling pathway [AKT1 inhibits Intrinsic-apoptosis; go] -> AKT1
GOBP: negative regulation of intrinsic apoptotic signaling pathway [DNAJA1 inhibits Intrinsic-apoptosis; go] -> DNAJA1
GOBP: negative regulation of intrinsic apoptotic signaling pathway [PTPN1 inhibits Intrinsic-apoptosis; go] -> PTPN1
